Organism: Homo sapiens
Source: Gene Ontology annotations
Aspect: biological process
Evidence codes: IDA direct assay; IEA electronic annotation

Genes annotated directly (2):
- CD36 (CD36 molecule (CD36 blood group)): involved in, IEA
- TNF (tumor necrosis factor): involved in, IDA PMID:24998411

GO term: positive regulation of blood microparticle formation
Any process that activates or increases the frequency, rate or extent of blood microparticle formation.
Identifier: GO:2000334
Synonyms: positive regulation of microparticle generation; positive regulation of microparticle release
Parent terms: is a positive regulation of developmental process; is a positive regulation of cellular component organization; is a regulation of blood microparticle formation
Regulates: positively regulates blood microparticle formation
